# 21940835

Organism: Arabidopsis thaliana
Source: miEAA, miRBase Pubmed precursor

microRNAs (64):
ath-MIR5649b, ath-MIR5645d, ath-MIR5639, ath-MIR156j, ath-MIR5666, ath-MIR5630a, ath-MIR5652, ath-MIR5635b, ath-MIR5020a, ath-MIR5650, ath-MIR5657, ath-MIR5024, ath-MIR5659, ath-MIR156i, ath-MIR5643b, ath-MIR1888b, ath-MIR5634, ath-MIR5645b, ath-MIR5645c, ath-MIR5653, ath-MIR5636, ath-MIR5635c, ath-MIR5654, ath-MIR5664, ath-MIR5026,
ath-MIR5640, ath-MIR5638b, ath-MIR5656, ath-MIR5655, ath-MIR781b, ath-MIR5665, ath-MIR5638a, ath-MIR5643a, ath-MIR5642b, ath-MIR5631, ath-MIR5645e, ath-MIR5644, ath-MIR5658, ath-MIR5651, ath-MIR5633, ath-MIR5023, ath-MIR858b, ath-MIR5663, ath-MIR5660, ath-MIR5629, ath-MIR5014a, ath-MIR5649a, ath-MIR5642a, ath-MIR5641, ath-MIR5020c,
ath-MIR5661, ath-MIR5647, ath-MIR5645f, ath-MIR5645a, ath-MIR5630b, ath-MIR833b, ath-MIR5637, ath-MIR5635d, ath-MIR5628, ath-MIR5632, ath-MIR5635a, ath-MIR5662, ath-MIR5646, ath-MIR5648
